metal resistance: increased (aluminium trichloride)
Saccharomyces cerevisiae S288C, Saccharomyces Genome Database phenotype annotations

Parent terms: is a metal resistance: increased

Genes whose perturbation gives this phenotype (1):
- YAP1 (DNA-binding transcription factor YAP1): null, classical genetics PMID:32730711
